Gene set: EAF
Species: Homo sapiens
Database: Enrichr library Rare Diseases GeneRIF ARCHS4 Predictions
Set type: genes associated with a disease
Resource: https://www.ncbi.nlm.nih.gov/gene/about-generif

Genes (200):
CFHR5, MED13, RAD23B, NUP58, RP11-40A7.2, AFM, FNIP1, SLC2A2, CLUH, DIDO1, PPP4R3A, AMD1, C6, GRHL2, KDM2A, HOMER2, ZBTB42, SIPA1L3, ABCG8, ASGR2, ECPAS, PGLYRP2, HPN, AKR1C4, NOD2,
ADH4, F11, APOA5, C4BPA, AQP9, LARP1, FGA, SORD, FASN, TRGV9, HOXC13, KLK2, TDRD1, FGL1, FGB, SLC26A1, ST3GAL1, GNMT, GYS2, F12, INHBC, SPTY2D1, MTND4P20, PAH, SMCR8,
RREB1, C3P1, SUPT6H, FOLH1, CPB2, CYP2C8, UGT1A4, C8B, MAT1A, PLEKHF2, HGFAC, HPD, PPP1R15B, ATG2A, PHKA2, F9, ALDH4A1, ANGPTL3, ORM2, KDM6B, FTCD, F2, MARK2, NFKB2, SPDEF,
PRMT2IP, CANT1, RNF169, CYP2A6, SP1, TRIB1, TAB2, ACSM2A, HRG, SLC22A1, SLC9A2, DOP1B, TM7SF2, KNG1, ADH1A, SLC7A2, CYP2E1, CERS2, HGD, UGT2B4, BHMT2, WWP1, XBP1, ANKHD1-EIF4EBP3, PLGLB2,
HP, EP300, APOC4-APOC2, RP5-966M1.6, ACSM5, CYP4A22, DDI2, RASSF3, HPX, CYP2C9, GLYATL1, MST1, C9, LRG1, TOMM70, EIF4G1, SLCO1B1, CYP4A11, RXRA, FAM53C, ITIH4, ACOT12, TSKU, ZNF217, HAL,
HPR, NSD1, SAA4, EHHADH, ARFGEF3, ITIH1, C8A, AGXT, ACSM2B, HSD17B6, SEC16A, RAB3D, PLG, USP32, ACACA, ORM1, STEAP2, PAPOLA, SPON2, CFHR3, PHF12, UBR5, TRIM25, MIA3, OSBP,
EPN3, PCNX3, RANBP2, ADAR, TDO2, TMED5, HOXB13, NAMPT, HAPSTR1, ACP3, ACSL1, NUMA1, WAPL, MBL2, ANG, ESRP2, PPTC7, BRD2, TAT, ZNF592, TMPRSS6, ATXN1L, TRRAP, HAO1, CNOT1,
UROC1, GCN1, FHIP1A, ZFX, ALB, CYP4F3, TLE3, ERGIC1, AFF1, ARG1, SLC25A47, PRPF8, NCOA3, PCF11, BCAM, CSRNP1, NKX3-1, RALGAPA2, SCAF8, CYP8B1, BAAT, MCCC2, MASP2, ABHD2, SLC22A7
